Organism: Sus scrofa
Source: miEAA, miRBase Seed family mature

microRNAs (2):
ssc-miR-9790-3p, ssc-miR-186-5p

microRNA set: AAAGAAU
